pyruvate kinase complex
Homo sapiens, Gene Ontology annotations

A protein complex which is capable of pyruvate kinase activity.

Identifier: GO:1902912
Parent terms: is a transferase complex, transferring phosphorus-containing groups
Aspect: cellular component
Evidence codes: IDA direct assay

Genes annotated directly (1):
- PKLR (pyruvate kinase L/R): part of, IDA PMID:23270483
